Organism: Mus musculus
Source: MSigDB 2026.2.Mm, GO biological process

Members (66):
- Abca1 (ATP-binding cassette, sub-family A member 1)
- Abca12 (ATP-binding cassette, sub-family A member 12)
- Abca13 (ATP-binding cassette, sub-family A member 13)
- Abca2 (ATP-binding cassette, sub-family A member 2)
- Abca3 (ATP-binding cassette, sub-family A member 3)
- Abca5 (ATP-binding cassette, sub-family A member 5)
- Abca7 (ATP-binding cassette, sub-family A member 7)
- Abca8a (ATP-binding cassette, sub-family A member 8a)
- Abca8b (ATP-binding cassette, sub-family A member 8b)
- Abcb4 (ATP-binding cassette, sub-family B member 4)
- Abcg1 (ATP binding cassette subfamily G member 1)
- Abcg4 (ATP binding cassette subfamily G member 4)
- Adipoq (adiponectin, C1Q and collagen domain containing)
- Anxa2 (annexin A2)
- Apoa1 (apolipoprotein A-I)
- Apoa2 (apolipoprotein A-II)
- Apoa4 (apolipoprotein A-IV)
- Apoc1 (apolipoprotein C-I)
- Apoc2 (apolipoprotein C2)
- Apoc3 (apolipoprotein C-III)
- Apoe (apolipoprotein E)
- Arv1 (ARV1 homolog, fatty acid homeostasis modulator)
- Cav1 (caveolin 1, caveolae protein)
- Ces1a (carboxylesterase 1A)
- Ces1e (carboxylesterase 1E)
- Ces1f (carboxylesterase 1F)
- Ces1g (carboxylesterase 1G)
- Commd1 (COMM domain containing 1)
- Eepd1 (endonuclease/exonuclease/phosphatase family domain containing 1)
- Egf (epidermal growth factor)
- Furin (furin, paired basic amino acid cleaving enzyme)
- Gps2 (G protein pathway suppressor 2)
- Gsk3a (glycogen synthase kinase 3 alpha)
- Gsk3b (glycogen synthase kinase 3 beta)
- Irak1 (interleukin-1 receptor-associated kinase 1)
- Lamtor1 (late endosomal/lysosomal adaptor, MAPK and MTOR activator 1)
- Ldlrap1 (low density lipoprotein receptor adaptor protein 1)
- Lipg (lipase G, endothelial type)
- Lrp1 (low density lipoprotein receptor-related protein 1)
- Mapk3 (mitogen-activated protein kinase 3)
- Mpo (myeloperoxidase)
- Naxe (NAD(P)HX epimerase)
- Nfkb1 (nuclear factor of kappa light polypeptide gene enhancer in B cells 1, p105)
- Nfkbia (nuclear factor of kappa light polypeptide gene enhancer in B cells inhibitor, alpha)
- Nr1h2 (nuclear receptor subfamily 1, group H, member 2)
- Nr1h3 (nuclear receptor subfamily 1, group H, member 3)
- Nus1 (NUS1 dehydrodolichyl diphosphate synthase subunit)
- Osbpl6 (oxysterol binding protein-like 6)
- Pcsk9 (proprotein convertase subtilisin/kexin type 9)
- Pla2g10 (phospholipase A2, group X)
- Pltp (phospholipid transfer protein)
- Pon1 (paraoxonase 1)
- Pparg (peroxisome proliferator activated receptor gamma)
- Ptch1 (patched 1)
- Scp2 (sterol carrier protein 2, liver)
- Sec24a (SEC24 homolog A, COPII coat complex component)
- Shh (sonic hedgehog signaling molecule)
- Sirt1 (sirtuin 1)
- Srebf2 (sterol regulatory element binding factor 2)
- Tmem97 (transmembrane protein 97)
- Trem2 (triggering receptor expressed on myeloid cells 2)
- Ttc39b (tetratricopeptide repeat domain 39B)
- Vapa (vesicle-associated membrane protein, associated protein A)
- Washc1 (WASH complex subunit 1)
- Yjefn3 (YjeF N-terminal domain containing 3)
- Zdhhc8 (zinc finger, DHHC domain containing 8)

Gene set: GOBP_REGULATION_OF_STEROL_TRANSPORT
regulation of sterol transport
Exact source: GO:0032371
